Organism: Pseudomonas aeruginosa PAO1
Source: Gene Ontology annotations
Aspect: molecular function
Evidence codes: IBA biological aspect of ancestor; IEA electronic annotation; ISS sequence or structural similarity

Genes annotated directly (1):
- tal: enables, IEA; ISS; IBA

GO term: transaldolase activity
Catalysis of the reaction: sedoheptulose 7-phosphate + D-glyceraldehyde 3-phosphate = D-erythrose 4-phosphate + D-fructose 6-phosphate.
Identifier: GO:0004801
Synonyms: sedoheptulose-7-phosphate:D-glyceraldehyde-3-phosphate glyceronetransferase activity
Parent terms: is a transketolase or transaldolase activity
